Compound: PD134480
Species: Homo sapiens
Database: Probes & Drugs

Targets (4):
- KIT (KIT proto-oncogene, receptor tyrosine kinase): cellular pActivity 7.18
- KDR (kinase insert domain receptor): cellular pActivity 5.47
- PDGFRB (platelet derived growth factor receptor beta): cellular pActivity 7.09
- PDGFRA (platelet derived growth factor receptor alpha): cellular pActivity 8.3
